# GO0006337 nucleosome disassembly

Organism: Mus musculus
Source: miEAA, miRWalk GO mature

microRNAs (12):
mmu-miR-324-3p mmu-miR-758-3p mmu-miR-136-5p mmu-miR-124-3p mmu-miR-34b-5p mmu-miR-7b-5p mmu-miR-541-5p mmu-miR-340-5p mmu-miR-122-5p mmu-miR-30e-5p mmu-miR-9-5p mmu-miR-223-3p
